# Hidrotic ectodermal dysplasia

Organism: Homo sapiens
Source: Orphanet rare diseases and associated genes

Clouston syndrome (or hidrotic ectodermal dysplasia) is characterised by the clinical triad of nail dystrophy, alopecia, and palmoplantar hyperkeratosis.

Associated genes (1):
- GJB6 (gap junction protein beta 6): disease-causing germline mutation(s), PMID:11017065 PMID:11874494

Identifier: ORPHA:189
Parent terms: is a Ectodermal dysplasia syndrome; is a Autosomal dominant disease with diffuse palmoplantar keratoderma as a major feature; is a Syndromic genetic cataract; is a Syndromic cataract
